Neuroinflammation and glutamatergic signaling
Homo sapiens, Harmonizome dataset WikiPathways Pathways 2024

Link: https://www.wikipathways.org/pathways/WP5083.html
Set type: pathway
Association: protein-pathway associations from curated pathways
Measurement: association by literature curation

Genes (140):
CAMK2B, GRM8, GRIK4, GRIA2, SLC1A3, GRIN3A, SMAD4, SLC1A6, GRIN1, IL13, SLC2A1, SLC1A2, CAMKK1, GRIN3B, STAT6, GLUL, TNF, GRM1, CFL1, IL1A, GLS, PLCB3, LRRC8A, CREB1, SHMT1,
IGF1, GRM4, SLC7A10, TGFB3, DAO, GRM7, CAMK2G, TGFBR1, SMAD7, IL12A, PRKACA, SLC1A1, TGFB2, GRIK2, PPP1CB, SMAD3, FOS, BCL2, DISC1, JAK1, GRIN2C, GRIN2A, IL6, SLC17A7, NFKB1,
TGFBR2, IFNGR2, LRRC8E, IL6R, NSMF, LRRC8B, MAPK1, CAMK2A, PLCB1, FGF2, IFNGR1, PRKCB, GRIN2B, TRAF5, GOT1, PRKCG, CAMK4, TGFBR3, NOS1, IL13RA1, LIF, SRR, GRM2, IL1R2, BDNF,
IL4, PLCB2, STAT3, GLS2, PPP1CC, LTA, IL10RB, ADCY1, CNTF, DLAT, TNFRSF1B, PSAT1, NGF, ADCY3, GRIN2D, PHGDH, IFNG, IL4R, GRIA1, CAMK2D, GRIK3, IL6ST, LRRC8D, GRIA3, GRIK1,
AKT1, PDHA1, GRM5, CAMKK2, SMAD2, PRKCA, SLC2A3, PPP1CA, SLC17A6, SLC38A5, SLC1A4, SLC6A9, IL10, DLD, GRIA4, INSR, IL12B, GRIK5, MAPK3, IL1R1, IRS1, PLCB4, SLC38A1, SOCS3, CALM1,
NFKB2, IL1B, SLC38A2, STAT1, SLC38A3, ARC, LRRC8C, PSPH, TNFRSF1A, GFAP, SHMT2, IL10RA, TRPM4, TGFB1, ADCY8
